Organism: Homo sapiens
Source: Harmonizome dataset TISSUES Text-mining Tissue Protein Expression Evidence Scores
Set type: tissue
Association: protein-tissue associations from automated text-mining of biomedical literature
Measurement: association by text-mining

Genes (108):
CRYAA, ELANE, ATP2B1, MLEC, SPPL3, ATP2B2, CRYAB, ATP2B3, CRYGD, HIVEP1, PPP2R1B, AKR1B1, ATP2A3, PPP2R2B, MIR184, CCNDBP1, BIN3, FOXE3, PPP2R1A, GSS, PSMB5, AGPS, SLC23A1, HSF4, TGFB2,
ANKRD1, CASP3, CAT, MBNL1, NHS, TGFB1, GRAP2, SIX5, MIR31, FGF2, FN1, DNAH8, PCYT1A, HEPH, ACOT7, CTRL, DMPK, MIR222, MIP, ATP11A, GPX1, CRYGS, DAXX, HPGDS, HSPB1,
PPP2CB, SLC7A11, KCNN3, PPP1CB, RYR1, TXNRD1, BAX, SIX3, ITGA3, CASP9, NPTXR, MYC, NPR3, TPT1, PPP1CA, UBB, CD74, CHKA, EPHA2, FPR1, GSTA2, GSTA1, CCN2, NLE1, TPI1,
GAPDH, GDF15, SMAD2, ANXA5, PROX1, GPX5, GPX4, ITGA6, CRYZ, YY1, CDH1, TGFBR1, AREG, TGFBR2, WNT3A, GLB1, EGFR, CD6, ITGB1, SERPINH1, ITGA5, SLC12A7, NPPC, PDGFRB, ANXA2,
LMNA, PTGER4, CDK2, CAST, CALD1, IGF1, PDGFRA, GSR

Gene set: lens epithelial cell line
